Transcription factor: NR2F1 (nuclear receptor subfamily 2 group F member 1)
Species: Homo sapiens
Database: TransmiR v3, ChIP-seq

Level 1: binding at a predicted promoter (363):
hsa-mir-4423, hsa-mir-630, hsa-mir-1197, hsa-mir-3193, hsa-mir-7973-2, hsa-mir-4680, hsa-mir-4492, hsa-mir-548i-4, hsa-mir-548f-1, hsa-mir-7846, hsa-mir-4477a, hsa-mir-4257, hsa-mir-6081, hsa-mir-6083, hsa-mir-380, hsa-mir-4513, hsa-mir-3666, hsa-mir-541, hsa-mir-7161, hsa-mir-6846, hsa-mir-4642, hsa-mir-5584, hsa-mir-3689c, hsa-mir-193a, hsa-mir-6132,
hsa-mir-5191, hsa-mir-340, hsa-mir-9718, hsa-mir-3197, hsa-mir-5192, hsa-mir-130b, hsa-mir-1302-10, hsa-mir-2355, hsa-mir-6880, hsa-mir-6835, hsa-mir-4648, hsa-mir-3128, hsa-mir-5188, hsa-mir-4739, hsa-mir-3919, hsa-mir-27a, hsa-mir-548v, hsa-mir-4793, hsa-mir-7973-1, hsa-mir-4726, hsa-mir-3152, hsa-mir-3679, hsa-mir-3648-1, hsa-mir-606, hsa-mir-3911,
hsa-mir-129-1, hsa-mir-3689a, hsa-mir-3198-2, hsa-mir-4296, hsa-mir-6746, hsa-mir-3160-1, hsa-mir-3134, hsa-mir-5698, hsa-mir-200c, hsa-mir-3163, hsa-mir-3972, hsa-let-7c, hsa-mir-3186, hsa-mir-4668, hsa-mir-548c, hsa-mir-326, hsa-mir-885, hsa-mir-568, hsa-mir-940, hsa-mir-183, hsa-mir-8082, hsa-mir-499b, hsa-mir-99a, hsa-mir-6859-2, hsa-mir-4686,
hsa-mir-670, hsa-mir-4761, hsa-mir-1272, hsa-mir-145, hsa-mir-3132, hsa-mir-7847, hsa-mir-4734, hsa-mir-661, hsa-mir-4322, hsa-mir-3960, hsa-mir-8067, hsa-mir-4282, hsa-mir-218-2, hsa-mir-6769a, hsa-mir-194-2, hsa-mir-329-1, hsa-mir-922, hsa-mir-4746, hsa-mir-3689f, hsa-mir-642a, hsa-mir-649, hsa-mir-4429, hsa-mir-5002, hsa-mir-4437, hsa-mir-369,
hsa-mir-4732, hsa-mir-629, hsa-mir-3178, hsa-mir-3907, hsa-mir-7155, hsa-mir-484, hsa-mir-4703, hsa-mir-7705, hsa-let-7b, hsa-mir-411, hsa-let-7g, hsa-mir-6794, hsa-mir-4669, hsa-mir-4505, hsa-mir-760, hsa-mir-1287, hsa-mir-3198-1, hsa-mir-10401, hsa-mir-4462, hsa-mir-335, hsa-mir-10396a, hsa-mir-4999, hsa-mir-6747, hsa-mir-10395, hsa-mir-4662b,
hsa-mir-139, hsa-mir-6745, hsa-mir-410, hsa-mir-5693, hsa-mir-770, hsa-mir-6506, hsa-mir-6824, hsa-mir-1243, hsa-mir-548aa-2, hsa-mir-152, hsa-mir-613, hsa-mir-548f-3, hsa-mir-6791, hsa-mir-548z, hsa-mir-12119, hsa-mir-301b, hsa-mir-1301, hsa-mir-4802, hsa-mir-4442, hsa-mir-6724-2, hsa-mir-4778, hsa-mir-4759, hsa-let-7e, hsa-mir-6775, hsa-mir-7978,
hsa-mir-4661, hsa-mir-602, hsa-mir-6529, hsa-mir-3648-2, hsa-mir-12118, hsa-mir-4758, hsa-mir-24-2, hsa-mir-657, hsa-mir-495, hsa-mir-12128, hsa-mir-27b, hsa-mir-8072, hsa-mir-4708, hsa-mir-6505, hsa-mir-26b, hsa-mir-4268, hsa-mir-12136, hsa-mir-548ao, hsa-mir-1913, hsa-mir-3622a, hsa-mir-548aw, hsa-mir-585, hsa-mir-6796, hsa-mir-4638, hsa-mir-4516,
hsa-mir-645, hsa-mir-543, hsa-mir-3922, hsa-mir-4672, hsa-mir-125b-2, hsa-mir-3168, hsa-mir-181d, hsa-mir-3975, hsa-mir-6719, hsa-mir-759, hsa-mir-4740, hsa-mir-6756, hsa-mir-212, hsa-mir-132, hsa-mir-3689d-1, hsa-mir-6753, hsa-mir-6813, hsa-mir-3202-2, hsa-mir-3689d-2, hsa-mir-6741, hsa-mir-5194, hsa-mir-33b, hsa-mir-4710, hsa-mir-6731, hsa-mir-9986,
hsa-mir-129-2, hsa-mir-12124, hsa-mir-4736, hsa-mir-6787, hsa-mir-181c, hsa-mir-182, hsa-mir-3689b, hsa-mir-122b, hsa-mir-451a, hsa-mir-6859-1, hsa-mir-126, hsa-mir-1256, hsa-mir-4451, hsa-mir-1250, hsa-mir-23b, hsa-mir-3619, hsa-mir-4289, hsa-mir-3927, hsa-mir-6859-4, hsa-mir-6818, hsa-mir-29c, hsa-mir-492, hsa-mir-4785, hsa-mir-7845, hsa-mir-412,
hsa-mir-125a, hsa-mir-3689e, hsa-mir-6748, hsa-mir-3183, hsa-mir-6808, hsa-mir-1302-7, hsa-mir-1276, hsa-mir-921, hsa-mir-4768, hsa-mir-24-1, hsa-mir-548h-2, hsa-mir-4489, hsa-mir-22, hsa-mir-6777, hsa-mir-342, hsa-mir-8062, hsa-mir-6730, hsa-mir-548o, hsa-mir-6866, hsa-mir-1284, hsa-mir-3615, hsa-mir-320e, hsa-mir-4632, hsa-mir-4677, hsa-mir-5088,
hsa-mir-4747, hsa-mir-4728, hsa-mir-619, hsa-mir-329-2, hsa-mir-144, hsa-mir-6071, hsa-mir-181a-2, hsa-mir-384, hsa-mir-4519, hsa-mir-3122, hsa-mir-5586, hsa-mir-11401, hsa-mir-192, hsa-mir-4486, hsa-mir-16-1, hsa-mir-3190, hsa-mir-4435-1, hsa-mir-6853, hsa-mir-4687, hsa-mir-491, hsa-mir-4420, hsa-mir-3612, hsa-mir-6716, hsa-mir-3714, hsa-mir-7-3,
hsa-mir-409, hsa-mir-3686, hsa-mir-1587, hsa-mir-124-3, hsa-mir-130a, hsa-mir-338, hsa-mir-96, hsa-mir-616, hsa-mir-4285, hsa-mir-6724-1, hsa-mir-1200, hsa-mir-4425, hsa-mir-3652, hsa-mir-2861, hsa-mir-656, hsa-mir-563, hsa-mir-6724-3, hsa-mir-608, hsa-mir-181b-2, hsa-mir-299, hsa-mir-3677, hsa-mir-8077, hsa-mir-6784, hsa-mir-3934, hsa-mir-4763,
hsa-mir-4645, hsa-mir-330, hsa-mir-711, hsa-mir-766, hsa-mir-663a, hsa-mir-323a, hsa-mir-5196, hsa-mir-6724-4, hsa-mir-3622b, hsa-mir-6717, hsa-mir-7855, hsa-mir-4439, hsa-mir-377, hsa-mir-3649, hsa-mir-5093, hsa-mir-379, hsa-mir-15a, hsa-mir-4477b, hsa-mir-4779, hsa-mir-3613, hsa-mir-662, hsa-mir-4690, hsa-mir-2110, hsa-mir-6852, hsa-mir-1193,
hsa-mir-325, hsa-mir-4311, hsa-let-7a-3, hsa-mir-7856, hsa-mir-1302-3, hsa-mir-4496, hsa-mir-4515, hsa-mir-646, hsa-mir-1976, hsa-mir-4658, hsa-mir-199b, hsa-mir-1237, hsa-mir-10523, hsa-mir-5684, hsa-mir-10396b, hsa-mir-6737, hsa-mir-29b-2, hsa-mir-10399, hsa-mir-3154, hsa-mir-639, hsa-mir-6893, hsa-mir-8075, hsa-mir-4499, hsa-mir-141, hsa-mir-12115,
hsa-mir-494, hsa-mir-8063, hsa-mir-23a, hsa-mir-8059, hsa-mir-12122, hsa-mir-219a-1, hsa-mir-143, hsa-mir-99b, hsa-mir-758, hsa-mir-4270, hsa-mir-4294, hsa-mir-6887, hsa-mir-6842

Level 2: binding at a promoter supported by high-throughput data (146):
hsa-mir-625, hsa-mir-593, hsa-mir-4258, hsa-mir-6816, hsa-mir-223, hsa-mir-5692b, hsa-mir-5091, hsa-mir-210, hsa-mir-3654, hsa-mir-6512, hsa-mir-6757, hsa-mir-5047, hsa-mir-4664, hsa-mir-1226, hsa-mir-4470, hsa-mir-6804, hsa-mir-20b, hsa-mir-3680-1, hsa-mir-3942, hsa-mir-497, hsa-mir-6889, hsa-mir-3609, hsa-mir-6856, hsa-mir-3655, hsa-mir-199a-2,
hsa-mir-3120, hsa-let-7a-1, hsa-mir-6822, hsa-mir-3196, hsa-mir-4667, hsa-mir-1236, hsa-mir-4744, hsa-mir-214, hsa-mir-933, hsa-mir-576, hsa-mir-4485, hsa-mir-4748, hsa-mir-762, hsa-mir-4434, hsa-mir-6865, hsa-mir-6761, hsa-mir-4701, hsa-mir-4320, hsa-mir-548h-3, hsa-mir-3150a, hsa-mir-6810, hsa-mir-4453, hsa-mir-3139, hsa-mir-6728, hsa-mir-103a-2,
hsa-mir-6883, hsa-mir-1914, hsa-mir-339, hsa-mir-211, hsa-mir-5690, hsa-mir-6825, hsa-mir-195, hsa-mir-4727, hsa-mir-2278, hsa-mir-6729, hsa-mir-6776, hsa-mir-4644, hsa-mir-591, hsa-mir-92a-2, hsa-mir-6750, hsa-mir-3130-2, hsa-mir-1231, hsa-mir-638, hsa-mir-6859-3, hsa-mir-6751, hsa-mir-558, hsa-mir-6508, hsa-mir-4651, hsa-mir-582, hsa-mir-1302-11,
hsa-mir-5697, hsa-mir-6864, hsa-mir-4448, hsa-mir-4263, hsa-mir-3921, hsa-mir-3140, hsa-mir-4733, hsa-mir-101-2, hsa-mir-561, hsa-mir-4786, hsa-mir-4308, hsa-mir-425, hsa-mir-19b-2, hsa-mir-3064, hsa-mir-194-1, hsa-mir-215, hsa-mir-6827, hsa-mir-6767, hsa-mir-148a, hsa-mir-4721, hsa-mir-6890, hsa-mir-6735, hsa-mir-6079, hsa-mir-106a, hsa-mir-548bb,
hsa-mir-579, hsa-mir-6762, hsa-mir-6809, hsa-mir-199a-1, hsa-mir-6749, hsa-mir-3189, hsa-mir-4518, hsa-mir-621, hsa-mir-6848, hsa-let-7f-1, hsa-mir-1273d, hsa-mir-3605, hsa-mir-18b, hsa-mir-640, hsa-mir-191, hsa-mir-3653, hsa-mir-4511, hsa-mir-6802, hsa-mir-4796, hsa-mir-544b, hsa-mir-378e, hsa-mir-612, hsa-mir-6840, hsa-mir-6793, hsa-mir-6133,
hsa-mir-7976, hsa-mir-6878, hsa-mir-6803, hsa-mir-761, hsa-mir-363, hsa-mir-877, hsa-mir-1302-5, hsa-mir-6844, hsa-mir-4506, hsa-mir-3165, hsa-mir-765, hsa-mir-6847, hsa-mir-3916, hsa-mir-571, hsa-mir-4315-1, hsa-mir-1469, hsa-mir-6861, hsa-mir-6797, hsa-mir-647, hsa-mir-33a, hsa-let-7d
